Organism: Homo sapiens
Source: DSigDB
Evidence: text mining of abstracts

Genes named with it (76):
- ABCA1 (ATP binding cassette subfamily A member 1): PMID 21222646, 21987442, 20195728, 22484314, 20047729, 23582062
- ACE (angiotensin I converting enzyme): PMID 24786444, 23416243, 23107322, 23628292, 23174623, 20631409
- ACKR5 (atypical chemokine receptor 5): PMID 23883876, 22110764, 22110764, 24854616, 22460613, 22460613
- ADCY8 (adenylate cyclase 8): PMID 21549696, 20622039, 22924655, 23488860, 21716128, 20858171
- ADM (adrenomedullin): PMID 20596262, 24092352, 23585227, 20367190, 23251761
- AGT (angiotensinogen): PMID 23176213, 21518968, 23354977, 22258323, 24759141, 21040737
- ALB (albumin): PMID 23032812, 20182367, 24066672, 23273137, 24088351, 20364702
- ALOX5 (arachidonate 5-lipoxygenase): PMID 23688977, 23688977, 22493243, 20627827, 20935003
- ANG (angiogenin): PMID 20107114, 20147609, 23657856, 22262921, 23628292, 24080032
- ATP8A2 (ATPase phospholipid transporting 8A2): PMID 22586223, 20682601, 20506005, 20511412, 22988140, 21668631
- AURKB (aurora kinase B): PMID 21667088, 23969560, 20224042, 21400214, 24899690, 20815659
- CALCA (calcitonin related polypeptide alpha): PMID 21706814, 20173638, 22924655, 24092352, 20478544, 21062421
- CASP3 (caspase 3): PMID 21955608, 23053949, 23844263, 22126436, 24146100, 20478544
- CBL (Cbl proto-oncogene): PMID 23933501, 21775429, 21775429, 22727878, 21511721, 21250659
- CD40 (CD40 molecule): PMID 23426185, 21716128, 20420893, 21339360, 23950842
- CDH5 (cadherin 5): PMID 22213015, 23416243, 19845466, 20013827, 20143331
- COX8C (cytochrome c oxidase subunit 8C): PMID 22111779, 23986518, 22447972, 24887395, 19914027, 24878773
- CSF2RA (colony stimulating factor 2 receptor subunit alpha): PMID 21050056, 21073954, 22697078, 20133511, 23944991, 20977455
- CYGB (cytoglobin): PMID 22936708, 23970347, 20133511, 24799980, 20514986, 22975359
- CYP2C8 (cytochrome P450 family 2 subfamily C member 8): PMID 20180465, 23133420, 23133420, 22186998, 23526481, 23526481
- DDR2 (discoidin domain receptor tyrosine kinase 2): PMID 20732614, 24293466, 21349396, 22659328, 24037634, 21622545
- DECR1 (2,4-dienoyl-CoA reductase 1): PMID 23374164, 22110764, 24450852, 20154258, 21371456, 19447019
- DUSP8 (dual specificity phosphatase 8): PMID 22720759, 21624644, 20356540, 23628440, 20539903, 24101387
- EDN1 (endothelin 1): PMID 19940814, 19940814, 22691263, 21706814, 21609302, 23647620
- EDNRA (endothelin receptor type A): PMID 22806762, 20856682, 22484314, 24092342, 20965396, 23918994
- EPHB2 (EPH receptor B2): PMID 24385109, 24751283, 21277633, 22642975, 23089395, 22836587
- EREG (epiregulin): PMID 23068290, 24638654, 20110403, 20070947, 20631350, 24092342
- F3 (coagulation factor III, tissue factor): PMID 20013827, 23465252, 20386775, 22828632, 21848866, 21845431
- F9 (coagulation factor IX): PMID 20188582, 21059757, 20521843, 23582062, 20143010, 21191104
- FN1 (fibronectin 1): PMID 20007911, 20224042, 23585227, 23276663, 21606076
- HBB (hemoglobin subunit beta): PMID 24292413, 21175545, 23273137, 21164551, 20472313, 24092346
- HMOX1 (heme oxygenase 1): PMID 22518279, 24374095, 22330859, 22330859, 21498777, 23358254
- ICAM1 (intercellular adhesion molecule 1): PMID 24477543, 22974219, 22321156, 22790920, 23089395, 20583136
- IL10 (interleukin 10): PMID 22712341, 21277633, 20649610, 22505639, 22231731, 23950842
- IL27 (interleukin 27): PMID 21716128, 24035274, 22814427, 22814427, 22590492, 22590492
- IL6 (interleukin 6): PMID 22564655, 22564655, 23032812, 24600548, 24600548, 24584323
- INS (insulin): PMID 23918109, 22691263, 24584741, 21115020, 22479536, 21164551
- IRF6 (interferon regulatory factor 6): PMID 23691265, 21255012, 21543636, 22975359, 23089395
- ISYNA1 (inositol-3-phosphate synthase 1): PMID 20420893, 21214402, 20729749, 23506494, 24476483, 22561111
- KDR (kinase insert domain receptor): PMID 19845466, 22828632, 22828632, 20962896, 23639758
- KNG1 (kininogen 1): PMID 21518968, 22988140, 24101392, 23997097, 23883876, 21586566
- MAPK3 (mitogen-activated protein kinase 3): PMID 24385109, 20047729, 22828632, 22067901, 21169864, 21734188
- MBTPS1 (membrane bound transcription factor peptidase, site 1): PMID 23360427, 24385109, 24751283, 23089395, 21734188
- MMEL1 (membrane metalloendopeptidase like 1): PMID 23327912, 24584741, 22720759, 21174775, 21624644, 21568342
- MPO (myeloperoxidase): PMID 22534125, 24634780, 20188582, 21762932, 22790920, 20478544
- NLK (nemo like kinase): PMID 22153516, 23218395, 23884720, 22851816, 23406566, 23625201
- OPTN (optineurin): PMID 24600548, 24600548, 24584323, 24197070, 20649610, 22960448
- PAH (phenylalanine hydroxylase): PMID 24092341, 21536181, 24529947, 22883740, 20354928, 23662183
- PDE5A (phosphodiesterase 5A): PMID 20732614, 21299444, 23986226, 21049284, 22384453, 24899690
- PLAT (plasminogen activator, tissue type): PMID 24764516, 24650005, 23478565, 22545734, 22545734, 19845466
- PNPLA3 (patatin like domain 3, 1-acylglycerol-3-phosphate O-acyltransferase): PMID 21900123, 21164551, 21848866, 20514986, 20583136, 20739874
- POLD4 (DNA polymerase delta 4, accessory subunit): PMID 23418342, 21277633, 23089395, 24607321, 20962896, 24101387
- PPARG (peroxisome proliferator activated receptor gamma): PMID 20234818, 21653824, 24102033, 22828632, 20204738, 20502423
- PTGER3 (prostaglandin E receptor 3): PMID 23176213, 22436052, 21924291, 22480736, 23595951, 20357745
- PTGER4 (prostaglandin E receptor 4): PMID 23850788, 23969560, 22321156, 22436052, 23519238, 22480736
- PTGES (prostaglandin E synthase): PMID 24197070, 25019142, 21737615, 21986945, 21986945, 22346776
- PTGIR (prostaglandin I2 receptor): PMID 23457445, 19940814, 23042236, 22380928, 24954635, 24954635
- PTGIS (prostaglandin I2 synthase): PMID 21938725, 22072641, 24260171, 21345596, 24780398, 20819749
- PTGS1 (prostaglandin-endoperoxide synthase 1): PMID 21035466, 21938725, 23886468, 24189757, 23045674, 22776656
- RASGRF1 (Ras protein specific guanine nucleotide releasing factor 1): PMID 24292413, 23541854, 22094066, 22213015, 24229503, 24854616
- ROCK1 (Rho associated coiled-coil containing protein kinase 1): PMID 20959617, 21135983, 22479536, 24948054, 23513612, 20204738
- ROS1 (ROS proto-oncogene 1, receptor tyrosine kinase): PMID 20560781, 20154258, 22248260, 21061449, 21302282
- SELE (selectin E): PMID 23327912, 23732795, 23830290, 22960448, 23089395, 23639758
- SERPINB2 (serpin family B member 2): PMID 21138526, 22545734, 22545734, 24444496, 21848866, 23494120
- SLC25A20 (solute carrier family 25 member 20): PMID 24634780, 19962453, 23970347, 21059757, 21864249, 22295515
- SLC7A1 (solute carrier family 7 member 1): PMID 19710084, 23441213, 20496172, 21984542, 20364702
- STAT3 (signal transducer and activator of transcription 3): PMID 24035274, 22336225, 22336225, 20216170, 23950842
- TFRC (transferrin receptor): PMID 22720759, 20143010, 21191104, 21596928, 21596928, 21845431
- TLR4 (toll like receptor 4): PMID 21255012, 21255012, 23089395, 24607321, 24607321
- TNF (tumor necrosis factor): PMID 21955608, 20519141, 23946648, 22712341, 19404685, 21716128
- VCAM1 (vascular cell adhesion molecule 1): PMID 20482519, 23878368, 23416243, 23883876, 22974219, 21900123
- VEGFA (vascular endothelial growth factor A): PMID 22387019, 21219910, 22094066, 24229503, 24786444, 24935537
- VIP (vasoactive intestinal peptide): PMID 23261521, 23197351, 24092352, 20932241, 20367190, 20216170
- VWF (von Willebrand factor): PMID 22465290, 21174775, 23416243, 20013827, 21845431, 20143331
- WDTC1 (WD and tetratricopeptide repeats 1): PMID 21320154, 20185164, 20674318, 20540350, 21174775, 20085435
- XDH (xanthine dehydrogenase): PMID 20026772, 21516056, 21984542, 24092346, 20422735

Compound: epoprostenol
